# auxotrophy (tetradecanoate)

Organism: Saccharomyces cerevisiae S288C
Source: Saccharomyces Genome Database phenotype annotations

Genes whose perturbation gives this phenotype (1):
- NMT1 (glycylpeptide N-tetradecanoyltransferase NMT1): conditional, classical genetics, elevated temperature (37°C), addition of myristate but not palmitate to synthetic or YPD media rescues the growth arrest at eleva PMID:8416952

Parent terms: is a auxotrophy
